Organism: Homo sapiens
Source: Harmonizome dataset HMDB Metabolites of Enzymes
Set type: metabolite
Association: protein-metabolite associations by manual literature curation
Measurement: association by literature curation

Genes (57):
PIGF, PIGA, GBA1, PIGX, ABCA7, ACER2, GBGT1, ACER1, PIGQ, PIGM, B3GNT5, PIGC, PIGW, GLTP, NPC2, PIGL, PIGU, ENPP7, KLRB1, PIGG, GM2A, SMPD1, PIGH, SMPD4, CD1B,
CPTP, CERT1, PLEKHA8P1, CD1C, ASAH2, GPAA1, PIGK, ASAH1, CD1E, CD1A, PIGZ, CD1D, LBP, PIGT, SMPD3, PIGB, ASAH2B, PIGV, PIGP, PIGO, B3GALT5, PLEKHA8, GALC, CERS5, GBA2,
CERS1, GLTPD2, UGCG, PIGY, PIGN, SMPD2, PIGS

Gene list: Tetrahexosylceramide (d18:1/18:0)
Link: http://www.hmdb.ca/metabolites/HMDB04961
